Organism: Homo sapiens
Source: DIANA-TarBase v9 (part 1 of 3)

Targets supported by CLASH, HITS-CLIP, PAR-CLIP (1):
- CLIC4 (CLIC family member 4)

Targets supported by Chimeric fragments (15):
ANP32B CDCA4 DCK EMC6 GYS1 LRRC8A MFAP3 MVK POGLUT3 PTCD3 SACK1B SEPTIN2 TFIP11 UBB ZNF226

Targets supported by Chimeric fragments, HITS-CLIP (10):
- ALG14 (ALG14 UDP-N-acetylglucosaminyltransferase subunit)
- CCDC50 (coiled-coil domain containing 50)
- CORO1A (coronin 1A)
- DARS1 (aspartyl-tRNA synthetase 1)
- FOXA1 (forkhead box A1)
- ITM2B (integral membrane protein 2B)
- SACK1G (scaffolding CK1 anchoring protein G)
- STIL (STIL centriolar assembly protein)
- ZNF107 (zinc finger protein 107)
- ZNF146 (zinc finger protein 146)

Targets supported by Chimeric fragments, HITS-CLIP, PAR-CLIP (55):
AGO2, ARHGEF26, ARID1A, ASH1L, ATIC, ATP5F1B, CALM2, CLIP1, CSNK1A1, DCUN1D3, FOXF2, FRS2, GATAD2B, KLF3, KLHL15, LDAF1, MBNL1, MCM6, MIDN, MOB1A, MTMR4, MTPN, NFE2L2, NR3C1, PAFAH1B1,
PNISR, POP7, PPP2CA, PRR14L, PTPRG, PURA, R3HDM2, RAB10, RAB12, RANBP6, RAP1A, RAPGEF6, RFX7, RNF41, RRM1, SGMS2, SLMAP, SRP54, THOP1, TMEM170A, TNRC6C, TVP23B, UQCRFS1, VAMP3, VCPIP1,
VPS13D, ZBTB18, ZIC5, ZNF24, ZNF680

Targets supported by Chimeric fragments, HITS-CLIP, PAR-CLIP, RNA-Seq (1):
- SLC6A6 (solute carrier family 6 member 6)

Targets supported by Chimeric fragments, HITS-CLIP, PAR-CLIP, qCLASH (3):
CDK16, MT-CO2, UBE3C

Targets supported by Chimeric fragments, HITS-CLIP, qCLASH (1):
- RHOBTB3 (Rho related BTB domain containing 3)

Targets supported by Chimeric fragments, PAR-CLIP (16):
AZIN1 B4GALNT3 BLCAP DKC1 HPRT1 KNL1 LINS1 PLAG1 PLXNB2 PPP1CC SMIM15 SMURF1 TOGARAM1 ZMAT3 ZNF180 ZNF480

Targets supported by HITS-CLIP (2683):
SHISA2, EIF5, FAM78B, NRDE2, TMEM50A, EP400, PSMG1, DNAJA2, RNF115, GADD45A, ARID1B, SPAST, TMEM209, AGTPBP1, HTRA3, PANK2, DNM1, SSBP3, PAK3, NFYA, RRAGB, GATA6, JOSD1, IL4R, SLC4A10,
BTRC, SFMBT1, NR3C2, VASH1, SMAD7, YIPF3, CTSS, TRAF5, ZFYVE21, OAZ1, PCDHB2, MTCL1, TMLHE, ANKRD42, CASD1, PAQR5, FOXO1, SUN3, AKAP9, MRPL3, ZCCHC3, TNFRSF1A, NIPBL, ELOVL2, KIDINS220,
MOGS, KDM6A, HSPB3, PDE7A, DNAL1, RBBP4, NECAB1, GALNT1, LMX1B, NAA10, MYOF, LIN54, ROBO2, CARHSP1, ARPP21, RBM41, AARS2, NRARP, SRSF5, ENSG00000284820, EFEMP1, HPD, DYNC2H1, ENSG00000256646, SENP3-EIF4A1,
SLC23A2, TMEM47, CIRSR, AP2M1, COL11A1, MYD88, RNGTT, RAB18, SHISA6, PARG, GPN3, MOG, ENSG00000285130, SLC43A2, MACF1, NPLOC4, CNTN2, FAM186B, P4HTM, PPA1, RNF167, SARAF, HAUS6, EXOSC9, ACAD10,
GPR63, PROSER3, SCAI, CROT, UBP1, PLRG1, MPC2, HDHD2, NCDN, XRN2, RAB22A, CAPG, ITFG1, CDYL, RSBN1, NBN, FHOD3, ANKHD1, STARD3NL, COQ9, KIF21A, SENP3, ANPEP, SEZ6L2, POLE4,
CMAS, ACSL5, STARD7, TRUB1, VAT1L, SLC2A4, DENND1A, F3, SAMD4A, DPH1, DENND10, MAP2K1, CEP85L, C6orf52, PLPP1, PHACTR1, PPP1R8, EXOC6, COL4A1, MCTS1, PMPCA, YPEL5, MPPED1, SPRYD7, IDS,
RAVER2, ITPK1, AUTS2, SEC23IP, UGGT1, ENSG00000266302, KIF1B, SOWAHB, DYNC2I2, FCHO2, CCNY, REPS2, MTOR, ZMYM6, SYT11, YOD1, UBASH3B, BRD10, DNAAF9, HIBADH, NNAT, SRSF3, LRRTM2, GTF2H2, MRPS23,
C21orf58, ZSWIM6, STIM1, TGFA, WDR17, RNF128, FBL, ENSG00000285238, GPR137, CD302, RCOR3, CGN, ZNF175, SMARCD1, ENSG00000213204, ZNF543, TMOD2, SPRY3, AMZ2, SLC25A6, PLPPR4, ESYT2, NT5DC2, TMEM41B, APBA1,
FLAD1, CLEC14A, RNF13, PAIP2B, FOXC2, IGLON5, SRSF11, KDSR, COPS7A, NME7, PTGES, FBXO31, TDRD7, WNT9A, EFNB2, DNM1L, OSBPL3, COLGALT1, SH3GL2, SMARCC2, AUP1, ELMO3, RNF220, PIK3C2B, TARS3,
KRIT1, SLC9A7, FCGBP, USP5, MYH9, CPSF2, ACOT8, RAB2A, HECTD3, PTX3, TYW5, PIP4K2B, SAP130, PIK3R1, ENSG00000288710, DENND6A, DUSP6, CERS2, UBE2G2, SYDE1, HPGD, SET, XBP1, ENSG00000288698, ITPR3,
NRCAM, TM9SF3, COL5A1, TNNI3, BRSK1, PRMT1, CDH13, NCAM1, HSPE1-MOB4, PPP2CB, ASXL3, SCP2, PAIP1, ARF6, EDNRB, KIF16B, ENSG00000285854, EED, DNAAF5, LONP1, B2M, RASSF2, ZNF106, SLA, HSBP1L1,
PARP2, OPA1, PCDH1, ZC3H14, MAOA, ITGA2, NPNT, GTF3C5, LINGO2, VPS13B, PREX2, TRIT1, RPS6KA1, KCNK1, TAF3, TFCP2, FKBP5, CXCR4, ADCYAP1, CKMT1B, NALCN, IQGAP2, FBXO34, RPS6KB1, AGPAT5,
PQBP1, CGRRF1, HEMK1, OSR2, CTPS1, KLHL13, MKNK1, SLC35F5, BMAL1, RELN, CHCHD7, WWP1, LAMA2, FRRS1L, WBP4, USP53, ZNF493, PAWR, PRRC2A, NDUFA8, ALDH1L1, TIAL1, TWSG1, TBCB, SNX4,
VAMP1, SLC22A23, C11orf68, ARHGAP20, PIGT, NME9, SND1, H4C1, GABRA2, AKAP6, AP1S2, INSM1, RPL29, HEATR6, ATXN2, ARHGAP21, LRCH1, PIGY, SLC12A6, AKR1A1, RRAS2, WWC2, ABCG8, MTIF3, NAGPA,
AKIRIN1, ADGRL4, PDK3, OIP5, STAT5B, FAM117B, HPDL, SNX18, NDFIP1, SDC3, CKMT1A, NAA35, TNFRSF10A, UBA2, WDR48, SCN3A, SIRT5, ADCY2, SKIC8, TBC1D12, MYL12A, ZCCHC8, RBM39, SV2B, DSG2,
CNOT11, RNF214, PLXNA3, SLC9A6, POLQ, IQGAP1, FEZ2, NYAP2, ZBTB34, FGFR1OP2, FURIN, DDX46, PTPRO, SPTLC2, LDHA, KLHL18, CMTR2, MLLT3, ST8SIA6, CFL2, PLEKHH1, GET3, OLA1, PTPN11, MAU2,
METTL3, CSE1L, RPS6KA6, UQCR10, ENSG00000267261, TMED5, PLCL1, AHDC1, EDARADD, MCM8, SFXN2, MYO16, CDH2, ACTN2, CCDC170, TMOD1, PEG3, ALG10, B3GALT9, BLOC1S6, CENPO, DHX33, AHRR, TMEM263, SERPINE2,
PITPNC1, LYPD6, PIK3IP1, USP33, MAP2, RBPMS, NPY, STEAP4, SPRING1, CD109, MAP3K12, TRIP11, FOCAD, KSR1, SERPINE1, SBNO2, MMS22L, PHYH, ZNF185, ARFIP2, PSKH1, TNS1, ENSG00000266086, PAPSS1, RIGI,
CC2D1B, NKAP, TMEM278, RPS6, PTPRM, SLC25A46, RXYLT1, SAMD9L, NALF2, STX17, ACACB, SRSF1, ARHGEF4, GNAI3, PFAS, NUP210, NBAS, SRRT, TMEM158, INTS3, ENSG00000255872, CLK1, PRELID3B, ENSG00000284989, ABTB3,
CCDC186, AMIGO3, ZC3H18, TTC14, KGD4, ENSG00000282034, CTDSPL2, TAFA1, GPR26, NRXN1, ELF4, THOC2, ERCC6L, CLIC1, PTAR1, CDC42BPB, AP2A1, FAXC, TMTC1, EVI2B, CMTM6, SCN3B, TBC1D20, MAGIX, GRIA2,
FKBP2, ZNF282, USP16, EPB41L1, CAP1, SGIP1, MED30, KCNH7, USP7, IPO8, RAB11B, RRP12, GATA2, PRRC2B, PGM1, TMT1B, ITM2C, TXNDC16, GPC5, SMIM14, ING1, TNK2, SLC35B1, RCAN2, ARAP2,
APPBP2, ZNF212, NLK, CDC7, PKHD1, ERCC8, CLASP2, TENM2, DNAJB12, ZNRF2, CITED2, HIVEP3, TBCK, RTN4IP1, LYPD3, LRRC8E, PRKAA2, PCDHGB7, AASS, AFG2A, MTSS1, SUPV3L1, ENSG00000258830, RPL22L1, PHF3,
SLC2A13, GSPT1, DCN, ACAT2, DDX1, PAK6, ZNF354B, SMAP1, ANK3, BLOC1S1, KMT5B, ZNF672, LIF, RLF, ABCA5, ESD, TTC3, PEX39, ATP5MK, PLAC8, MLLT10, HRH1, POLH, DOCK4, TMEM106B,
FBXO25, CD55, USP9Y, PDCD6-AHRR, SCN1A, SVEP1, SMAD2, SYPL1, RCCD1, EIF2AK4, CEP250, EI24, CLCN4, KATNA1, ENOPH1, SCN8A, MFN1, PYCR2, BRK1, EDA, IARS1, ACO1, WDR7, MRAS, SLC71A2,
ADGRE3, TBC1D14, MCM3AP, EGR1, ENSG00000284626, CENPS-CORT, GGCX, MED19, OAF, INTS2, PTPDC1, CCNYL1, DNAJC1, ENSG00000258465, MTMR3, GNB2, COL6A3, TCIRG1, YWHAE, UBE3B, BRCA2, FLYWCH2, DDX24, LYRM9, CHAC1,
PPP4C, CAMK1D, ZNF510, MDFIC, SYT14, MELTF, LRRFIP1, KHDRBS3, TMEM147, VPS53, SH3BP5, KLHDC10, P2RY2, MARCHF7, HDAC6, CSNK2B, STAMBPL1, GGNBP2, RNF24, SOS2, MAP7, MCTS2, ZG16B, RSC1A1, GOLIM4,
GRB2, PCSK5, TNS3, ST8SIA3, TENT2, LIN52, B4GALT6, FER, PRDX6, E2F1, ENSG00000258728, RBM27, PCDHA13, TTC13, AFTPH, ABI3BP, RBMS2, TMA16, ZNF248, ATP6V0A2, PIGO, HLCS, PCDH7, DOP1B, ENSG00000241489,
TNFSF18, ENSG00000285779, CENPC, ELAPOR2, ISCA1, ATG4B, HSF2, FARP1, MIPOL1, ICA1L, HEATR5A, ZFTRAF1, RASAL2, STK40, HECTD2, BMPER, MTRFR, KCNJ6, GFRA1, POLR3B, KCTD5, SLCO1C1, ZBTB10, CTTNBP2, ENSG00000285542,
MRC2, INTS7, ENSG00000289027, NOS1, ZNF430, TXLNA, INTS6, ENSG00000249967, SEPHS2, IREB2, SIL1, TBC1D25, NBEA, OTX1, PPARGC1B, ENSG00000285064, TYRO3, ATP5F1E, SNRNP70, CD276, TTC39C, KIF3B, ANLN, NOL4, SNX14,
PSMD2, SLC25A4, PRUNE1, IGF2BP3, C6orf89, CCDC125, PKM, KIF26A, RBMS1, SLC9A2, ACVR1B, FAM120C, DDX56, P2RX7, C10orf95, ACTL6A, BRD1, ZNF649, ENSG00000259522, LDB2, CCDC30, SHH, CACNA2D3, MTG2, RPL13,
ALCAM, CEMIP2, HJURP, SF3B1, PIGX, SETD1B, SLC25A40, ECPAS, DKK3, DYNC1LI1, SDCBP, PHACTR4, ATG13, SHPRH, HACE1, ABCC5, USP48, MUC6, ASTN2, ZNF592, NCBP1, COPG1, BAZ1A, MMP24, ENSG00000255835,
RNF26, UNC13B, ZNF587, ENSG00000288725, NFXL1, COL18A1, OSBPL6, SYNRG, PPP2R5A, ZGRF1, STOM, KLF7, ARFGEF1, PRKAR1B, SHLD2, LAMC1, ANGPTL2, FAM168B, CISD1, HSP90AB1, NDUFA10, ENSG00000287856, WDR4, NAV2, CCP110,
ZBTB21, ASCL1, C5, ZC3H11A, CAV1, CXXC5, FRK, ZFP1, ENSG00000272772, GRN, PSMD6, KDM3A, GADD45GIP1, SYNPO2L, UBFD1, MAPK14, GPD1L, FAM193A, ANKRD36, KIF3A, GASK1B, LRATD2, SMPDL3A, HECTD1, SEPTIN10,
CDCA7L, ANKRD10, ENSG00000285839, NAGK, WDR19, CASC3, SKP1, FIBIN, CDH11, ATP8B2, MVP, TMEM116, S1PR5, UBL7, C6orf132, CA11, DDR2, IFT57, ADGRA3, TAF9B, ZNF605, GUCY1A2, NRAP, CHM, TSPAN5,
WRNIP1, PLCXD3, SUSD6, PPP4R4, RIF1, KBTBD11-OT1, BCDIN3D, SLTM, BCL6B, TMEM128, PALS2, MYO9A, POLK, TMEM38B, TPX2, AP4B1, TFDP1, ENSG00000167774, SCN2A, PLXNA2, DCAF11, HNRNPD, CMTM4, H2AC6, JAZF1,
MARCKSL1, ISOC1, SOWAHA, CELF3, RASGEF1A, BNC1, PROS1, AAMP, PMS2, ATP6AP2, VCAN, DNAJB1, TBCE, SNX3, ACTN1, KIAA0930, PLA2G4B, H2AC16, UGDH, RAPGEF5, AFG3L2, ABHD3, TIMMDC1, CSTF2T, BAG2,
CASK, ACER3, SS18L1, ARMC5, GLYR1, THBS1, MICU3, SSBP2, ZNF114, RANBP1, HCN1, GARRE1, CD47, ZNF770, ENSG00000285901, THNSL1, ECH1, ADD2, STX10, EXOC2, POU3F3, FAF1, PRRT2, ENSG00000285505, DOCK1,
PIK3C3, TMUB2, SLC66A2, SSTR1, SCN2B, ZKSCAN8, DNAJC3, PABIR1, QSER1, RFXAP, NCAM2, EEF1E1, CYLD, PPIB, PRDM15, CEP68, ELP4, ADAMTSL1, HK1, METRNL, SPARCL1, KITLG, NDUFA13, FGF14, CD300A,
CBLB, PYCARD, CADPS, ZFYVE28, RAP2A, SMNDC1, LTA4H, PRKG1, PTPN3, SLC4A11, SLC25A43, ACIN1, POU3F2, RNF152, EIF2A, TXLNB, CHD7, HRK, NIPA1, ZFYVE1, SEC24A, EYA3, HPX, RGS17, CNTN1,
VWF, SHOX2, GNAQ, BSDC1, AGPAT1, ANKRD61, NPTX1, FOXJ2, COCH, NUF2, SETX, TLK1, BCL2L2-PABPN1, UBE4B, NPTX2, SH2D3C, USP4, ZNF445, GOLM1, SLITRK4, MANSC1, BACE2, SUGT1, ENSG00000258529, NCAN,
ZNF708, TNPO2, GMPPA, SCRN1, SIMC1, KCNH3, CEP97, C1orf198, GGA2, PEX19, PABPC4, LONRF2, ADGRB3, FOXG1, CYP8B1, SLC66A3, TM7SF3, FBXO9, KNSTRN, FNBP1, AGBL5, TTC27, LRBA, PRKAG2, ZNF415,
CD164, ZBED4, GJA1, CCNJ, PCDHGB1, CLMP, APLP2, JAM3, DDN, ENSG00000124593, COL8A1, TCEAL7, PATJ, PCDH8, DDX19B, SLC5A4, ACAP2, CSNK2A1, PRR13, ALDOA, PTCHD4, USP47, RBM24, WNT2B, TSNAX,
A2M, BLVRB, BRIP1, UBE2V1, METTL25, CKS1B, SYAP1, IGFBP5, PALLD, GOT1, NELFCD, LRRK2, RNF130, SKIL, TSHZ1, PTN, CUL4A, HNRNPUL2, PDE7B, EEF1AKMT2, WNT5A, TFCP2L1, YARS1, ENSG00000272897, TNIK,
FAM171A1, NOVA2, REL, SLC25A5, CTNNA2, SCN1B, TTYH2, GLIPR2, PRKD2, PALS1, SLC7A2, BBS2, MYO19, TRIM67, ZNF276, HMCN1, FBXO11, BORCS5, MFHAS1, ADK, TOP2B, NECTIN2, LRIG3, FAM204A, ZNF43,
GRHL1, WWC3, ITGB3, NOG, NCOA7, PLS1, ITPRID2, CHPT1, XK, FAM20B, PLD3, CEMIP, TIAM1, ALDH1A1, SPOCK2, GORASP2, FLYWCH1, USP24, TSPAN6, DZIP3, KCNJ2, KDR, SLC25A36, HTR2A, SSX2IP,
NT5C2, TRHDE, CDON, PKN2, MTREX, AFAP1, STK39, PHF20, RCAN1, SNPH, HS2ST1, USP25, ARPC4, DHX29, INPP5A, APOB, AVL9, CELSR3, SMC1A, ZNF704, KCNA1, PANK4, ETF1, SLC7A3, NSMCE1,
GABRA3, CKLF, CFAP36, CPLX2, ZNF256, ATG12, WDR37, PRKCSH, NLN, SCO2, ZBED8, CWC27, ZNF526, DCAF13, PUS7, GOLGA2, ZNF721, MMS19, ESRRA, ECHDC1, ADGRG6, FAM222A, BMP6, CUTA, GTF2A2,
TLCD4, SRSF12, CHST10, CAMTA1, GLUD1, ENSG00000284946, TANC1, TBC1D4, NUDT22, ENSG00000285589, ELOVL5, CHST11, RPS6KA3, RIC8B, NCOR2, STAB1, ANK2, NEGR1, AMFR, CHRM2, PIK3R3, HELLS, ZNF74, RAF1, ETS1,
SPIN2A, TNFSF10, MARVELD2, WTAP, BACE1, GRIN2B, BTF3, NIPA2, DKK1, PTBP1, ARHGAP19, OSTF1, PDE4B, XRCC2, HELZ2, GOLM2, FGA, PDHX, MSH3, AAK1, ARHGAP19-SLIT1, AP5M1, TP53BP1, TIAM2, ARID5B,
ARMCX3, NEO1, MME, MAP2K7, SRPX, IGSF3, KCNMA1, ZC3H13, AP5S1, GFRA2, SLC24A3, IGBP1, ENSG00000273217, OSGIN2, YWHAQ, MPP1, DDX60L, ERMN, NAXE, SLC16A14, ENSG00000286001, ZDHHC16, SCAMP2, RABGGTA, CXCL5,
GCN1, ATP2B2, NMNAT2, SMU1, SMAD1, SCRG1, MYC, ARHGAP33, RIMBP2, ZNF143, ROBO4, SRSF9, BMP8B, DUS4L-BCAP29, BOK, TAF1, MAP3K14, GOLGA5, DTD2, SLC25A24, SPIN1, SLC30A9, PRPF39, PJA1, TFAP2C,
KLK6, CEP43, HEATR3, TFPI, MCU, HIRA, SRD5A3, VCP, HMGB1, TMEM65, MEF2A, LUC7L3, LGR4, NQO2, SEMA5B, PFKL, FUT9, HSPA1A, IDH3G, PPEF1, MBOAT1, PIGM, KCNA3, NBEAL1, ASB6,
NFKBIZ, FLT1, MBTPS1, LIN7C, NR2C1, ZNF655, PAK2, SMG8, PARP14, IVNS1ABP, PEMT, PI4KA, PLAT, FXR2, LAMP1, SLC36A4, FOXO3, SLFN13, KIF13B, PTP4A1, DIRAS2, ADGRF5, MGAT1, PLK4, EIF2AK3,
NOLC1, LSM11, MSH2, TIRAP, KIAA1217, ANGPT1, ADAMTS19, WDR54, PABIR2, COX17, UROS, CNTNAP5, B3GAT3, PAPSS2, SPRYD3, VPS4B, PTP4A3, SCMH1, CIRBP, DHX36, LMO7, DOCK11, PNRC2, ST18, EIF2S3,
ASB8, SHC1, TM2D1, DUSP28, ZNF436, SERINC5, RAE1, NDUFS8, COG7, HPS6, PI4K2A, STX2, EXOSC10, DCLK1, CTNS, WDR3, ATP7A, TAF13, LTV1, BAZ2B, TRIM59-IFT80, C5orf34, RNF114, CRTC3, CNPPD1,
ZNF564, NT5DC1, APC, ALMS1, NPEPPS, RAB33B, MRPL45, SLIT2, NFATC2, SPECC1L, RMP64, PDE1A, STX1A, PGM2, UCK2, SDHAF3, ZNF615, DIP2B, WLS, DPY19L4, FLRT2, NEDD4L, HPCAL1, B4GALT5, SH3BP2,
PROX1, SLC31A1, GANC, SENP6, RRAGC, ENSG00000269179, YES1, DLX2, SCPEP1, UBALD2, PTP4A2, CEP290, CRLS1, SMCHD1, ARL8A, LRCH3, NR2C2AP, OLFML2A, ADGRB2, UBR7, MORN4, ENSG00000289791, INTS6L, EDEM2, KIAA1549,
SNRPB2, TXNDC12, FAM76A, KRAS, ZMYM3, LRRC4, PEX1, ECI2, GNAI2, ENSG00000288894, MCM4, OAZ2, NUDT21, S100PBP, FNDC5, GATA3, MTMR10, EBF2, PRRX1, GNL1, IER5L, FBXO21, INVS, ETFDH, RFX5,
KCTD16, NEDD1, GPR83, RAB40B, ACSS2, H2AC7, KDM1B, FAM216A, LSM14A, NUMA1, ADCYAP1R1, RAPGEF1, SPCS3, MRTFA, MAN1A2, OS9, RNF14, PHF5A, ZNF346, ERMARD, CDK10, NPAS3, LYSMD2, NIPAL2, TGFBR3,
MMP16, REEP3, NLGN1, ARHGAP36, MARCHF6, TMEM38A, ATP1A3, PITPNM2, COG5, SGK1, NCOA6, NAPB, DIPK1B, COX18, ZMYND11, CTC1, SLC4A8, NISCH, LMBRD2, ENSG00000283228, ACSL3, GRM2, LSG1, STMN2, PBRM1,
ZBED1, CSMD3, FABP3, KDM4C, TARBP1, MBD4, ENSG00000288591, SEC22B, CEP162, COPG2, PTPN9, NDFIP2, PIAS1, ENSG00000283761, ATRNL1, HARS1, SLC22A5, CASKIN2, ADSL, MRPS5, ATP9B, AP4E1, PRPF4, TUBB2A, GNB4,
CHST14, MAP2K4, DAGLA, ING3, SCLT1, ASPN, CCNA1, MRPS15, MARS1, UBE2J1, THADA, GOLT1B, INO80B-WBP1, SLC35D1, BCAN, SETBP1, COL1A2, RTL8C, TM9SF2, LYAR, NCAPG2, DLK1, DNMT3A, MAN2A2, ATXN10,
ENG, SSH3, SAP30L, PPFIA2, ARHGEF10, ABR, PDGFC, EIF4ENIF1, PRDX3, PPP1R16B, PPT2, DYSF, OSTC, MAPK13, SIAH3, DCTN5, STT3B, MTHFD1, ZFP37, SLC20A1, WNT3, MEIS1, RTF1, PCM1, NT5DC3,
LAMB1, NEFM, CADPS2, WDR43, BFAR, GAP43, ACLY, RMDN3, PDCD6IP, SCYL2, ADRA2A, FADS1, RMC1, C3, NOTCH4, MED29, SLC35E3, FA2H, TOPORS, KPNA4, TUFM, FUBP1, HCN2, UBE2L6, RPL37,
MCM5, C1S, ZBTB16, RCC2, ANKS1A, SLC1A3, CHTOP, TCEAL4, HMGCS1, CDC6, OXSR1, VMA12, SCRT1, KIF5C, KLHL27, MICU2, LRIG2, ENOX1, RUFY1, ZNF555, RFX3, EPHA7, GTF3C2, ZNHIT1, ITGA5,
FANCB, AMER2, CAMKK1, LRRC1, ESRP1, GPBP1L1, ARHGEF3, ATP12A, IRGQ, NEURL4, MAGI1, RUNX1T1, PAG1, TUT4, OGT, PSMB1, GRHL2, RTN3, TMEM106C, DDHD1, SNAI2, HNRNPAB, AR, RAP1GAP, OPLAH,
MAF1, ARFGAP3, SGPP1, GRIA4, ZW10, TRAF6, PIGV, ENSG00000286239, BGN, RAI1, CENPS, CTBP2, MTMR6, TFE3, PPP5C, GTF2H4, GDPGP1, PARL, NSFL1C, PLEKHA5, SPECC1L-ADORA2A, SH3KBP1, TM9SF1, MYCN, SRGN,
RIMKLA, NAPA, ZNF521, TMTC3, FSTL1, FH, CACNG2, DACH1, DNAJC6, PIANP, TNFSF12-TNFSF13, CUX2, PHF14, HACL2, ALDH7A1, ENSG00000285991, HHATL, TMX2-CTNND1, DDHD2, ENPP1, WDR70, PDAP1, CFAP206, ZFY, CDO1,
SUCLG1, TOM1, ADAMTSL3, RPL21, ALDH3A2, CPLANE1, PAM, NKX3-2, ZNF25, ATP8A2, DUS4L, TTC21B, MDN1, ASTN1, PRORP, STK38L, MAPRE2, WDFY2, SANBR, ZNRF1, GALNT2, MOSPD1, WDFY1, FRAS1, KLHDC8B,
NEUROD6, TTLL7, TRAM1L1, DIAPH3, IRX4, PLEKHM2, TVP23A, CDK2AP1, PTHLH, DCAF1, TUG1, GARS1, MBTD1, CCDC85C, LAP3, CCNH, SETMAR, POLR2D, ENSG00000284057, TUBGCP6, HMCES, IRS1, TMEM121B, HYOU1, ZNF138,
IKBKE, PRMT9, PDE10A, CD81, MPI, INPP4B, MPZL1, TASOR, VPS37C, INPPL1, LEO1, KCNK6, BID, ANAPC2, SPARC, MED7, PPIP5K2, NTRK2, NFE2L3, RELL1, EDIL3, PELO, HNRNPH3, UBA5, ZNF568,
COL1A1, N4BP2, RPL36A-HNRNPH2, ANKRD11, LMTK3, AHCYL2, WBP11, ZDHHC2, PDPK1, GCLM, MID1, ATP9A, LRRC14, CDC20, GCNT4, HGSNAT, PPM1D, SH3D19, CENPL, VPS13A, OGDH, PBX1, DUSP16, CFAP69, RABEPK,
RNASE4, ZNF383, LIPA, PHACTR2, PSMB5, ZBTB14, DNM3, RABAC1, H3C7, TTBK2, EXOC8, MAN1C1, FPR1, ASAP1, HACD2, PRKAB2, H4C14, C11orf96, TRIM36, PCSK2, UNC13C, ARFGAP2, R3HDM1, GPD2, TSPAN17,
LSM4, VAPB, NME2, DORIP1, TLCD3A, HADH, TRMT11, FBLN1, EMC1, PI4KB, KIAA0513, LEMD3, RINT1, TDRD3, DTWD1, MSL1, CIAO3, SUZ12, CLPX, KCNMB4, LONP2, NEMP2, PPFIA1, MYO5A, LDLRAP1,
DPYSL5, SLC27A1, TCERG1, NUDT11, RANBP10, UNK, KLHL5, ATRAID, EHF, IARS2, PDSS1, LRRC55, FBN2, GMPPB, SHC3, TMEM161B, SLC6A17, FAM234B, UBXN4, C17orf113, PRR11, FBXO5, IL1A, FAM163B, DEK,
REPS1, TRIM44, HAT1, ENSG00000259529, ENSG00000258461, SETDB1, PHLDB2, GAPVD1, IGSF9B, ZC3H15, MED4, C4BPA, MAST4, NADK2, COA7, POLR3D, ZBTB46, KIF14, ZNF407, ARHGAP17, VMP1, ETV1, TRIM56, GFUS, THSD7B,
FASTKD2, UCKL1, GEN1, UBA1, PI15, MAN2C1, CRNKL1, SHQ1, UBE2F, HLTF, ELK3, PPAT, SLC26A2, TCTN3, ZFAND2A, DRC11, RALGAPA1, TOMM34, PDGFD, TRPC4AP, ZXDB, CTNND2, BEX5, OGFOD3, RPS10-NUDT3,
MYO1E, PDSS2, EPHX3, PDLIM5, PFKFB2, GALNT10, HERC1, TMEM200A, LMOD2, SLC2A3, NF2, ATP6V1A, AMN1, TRAPPC13, AQP4, TOX4, TOX, PPM1F, PLBD2, MAP4K4, UNC13A, UXS1, FLOT2, AK3, KIF2C,
SIK2, MYO6, ATL3, TMEM181, B3GALT2, MAPK10, CCNI, CDH18, CEP78, HSPA2, CHD6, ZC3H4, TMEM267, RAD23B, CHD8, ENSG00000288684, SLC9A8, CEP104, PRPF8, TOP1, NTN4, GLIS1, ZDBF2, SLC6A8, TRIP12,
KDM2B, RAD50, YIF1B, WFS1, HSPD1, ABCC10, TNR, UNC5D, SOD2, PIAS2, PUM1, TUB, PRICKLE2, EPB41, TSNAX-DISC1, VEGFC, DEPDC5, H3C6, PWP1, PIP4P1, ADAM32, TOR3A, KDM5D, CD2AP, PPP1R12A,
NEURL1, RPAP3, C1QA, CAMLG, AQP1, YEATS4, EIF3C, ARHGEF37, TRANK1, GPM6A, ASAH1, GTF2I, TOMM40, MTARC1, MLH3, NOL9, PSMD7, TOMM6, ITPR2, DLG2, ZNF512B, ARID2, BAG5, STX16, NEK7,
NAMPT, HTD2, GREB1, LZTS2, C8orf33, CANT1, COTL1, ENSG00000285897, CHRAC1, P4HA1, VPS36, MGME1, CYB5R4, SNRNP200, CD99, ZNF462, ENSG00000289692, HOMEZ, TMEM254, MYLK, PEX13, HNRNPCL2, MTFR1, C6orf120, AHCYL1,
RBFOX2, PRKD3, ADAMTS12, MATR3, GRM5, DHX35, TRIM62, MYT1L, SUPT5H, SLBP, ZFR, HSPA4, RHOBTB1, DCX, RAB11FIP4, VPS11, C3orf70, VANGL2, USP54, UBE2D1, DNAJC13, ENSG00000257065, ENSG00000289697, SLC7A14, TENM3,
TMEM87B, LIG3, LRRC7, ATL1, BLOC1S5-TXNDC5, HOXC8, PCDH9, SLC35F1, CDC27, CACNA2D1, OSBPL9, PLPPR1, ZNF737, ACAD9, FAT4, TEF, ZNF786, RNF126, LPCAT1, STX7, MVB12B, ELMOD1, SORCS1, C11orf87, AKAP13,
TSTD2, HNRNPH1, MSI2, MYOM2, NCK2, KIAA1586, SLC2A4RG, DHX8, LGALS3, GLOD4, LTO1, SCCPDH, ENSG00000259371, CEP192, SYNJ1, ACVR2A, CCT7, SLC20A2, RBL1, GPR135, PFDN1, RPS3, EEF1A2, KIF21B, HYAL3,
SPRED1, CSNK2A2, CAMK2N1, NIPSNAP3A, PACC1, FAM168A, PLD2, DTNA, NFYC, PLPPR5, NUP93, MRPL21, GAS2L1, XIAP, PPFIBP1, FADD, MRPL52, BRD7, RAI14, ZDHHC13, CDKL5, ENSG00000284461, SUV39H1, XTBD1, PCNX3,
USP2, SHROOM2, RPS23, TRIP6, EIF4A1, COQ5, PSMC6, ST14, ENSG00000258790, PLXDC2, ACTB, PPP2R3A, ELOVL1, LTN1, TIE1, TRPC4, NCAPH, CALB2, BLTP3A, ADRB1, SLC25A25, RAPSN, CNDP2, LAPTM4B, STC1,
PANX1, SRP72, NSF, ZNF583, COQ10B, DCDC2, PTPRK, SPPL2A, LHFPL6, MBTPS2, ZKSCAN1, SNAP91, LPCAT4, MADD, MSH6, PCF11, SRGAP2, SPDL1, ACTR2, TMEM138, ARFIP1, ZNF70, GSTM3, GDI1, TTPAL

microRNA: hsa-miR-130b-3p
